# fascioliasis

Organism: Drosophila melanogaster
Source: Alliance of Genome Resources disease annotations
Evidence codes: IEA electronic annotation

A parasitic helminthiasis infectious disease that involves parasitic infection of the bile ducts of the liver by Fasciola hepatica or Fasciola gigantica. During the acute phase, manifestations include abdominal pain, hepatomegaly, fever, vomiting, diarrhea, urticaria and eosinophilia. Occasionally, infection occurs in intestinal wall, lungs, subcutaneous tissue, and pharyngeal mucosa.

Associated genes (2):
- Gdh (Glutamate dehydrogenase): marker via orthology, IEA based on Glud1 (Rno)
- CtsB (Cathepsin B): marker via orthology, IEA based on Ctsb (Rno)

Identifier: DOID:885
Synonyms: Fasciola hepatica infection; infection by Fasciola; liver flukes; sheep liver fluke infection
Parent terms: is a bile duct disease; is a fasciolopsiasis; is a Parasitic Liver Diseases
